# spermidine transmembrane transport

Organism: Rattus norvegicus
Source: Gene Ontology annotations
Aspect: biological process
Evidence codes: IEA electronic annotation; ISO sequence orthology

The process in which spermidine is transported across a membrane.

Genes annotated directly (1):
- Slc22a16 (solute carrier family 22 member 16): involved in, ISO

Genes annotated directly: involved in, IEA (5):
- Slc22a2 (solute carrier family 22 member 2)
- Slc22a1 (solute carrier family 22 member 1)
- Slc45a4 (solute carrier family 45, member 4)
- Slc22a3 (solute carrier family 22 member 3)
- Pou2f2 (POU class 2 homeobox 2)

Identifier: GO:1903711
Parent terms: is a spermidine transport; is a polyamine transmembrane transport
